X-linked congenital hemolytic anemia
Homo sapiens, Alliance of Genome Resources disease annotations

A congenital hemolytic anemia characterized by mild congenital hemolytic anemia without morphologic red cell abnormalities that has material basis in hemizygous mutation in the ATP11C gene on chromosome Xq27.1.

Identifier: DOID:0111846
Synonyms: ATP11C-RELATED CONDITION; HACXL
Parent terms: is a X-linked recessive disease; is a congenital hemolytic anemia
Evidence codes: IAGP association of genotype and phenotype

Associated genes (1):
- ATP11C (ATPase phospholipid transporting 11C (ATP11C blood group)): implicated, IAGP
